# NXF1

Organism: Homo sapiens
Source: Enrichr library huMAP
Set type: proteins that physically interact with the named protein or belong to its complex
Resource: http://proteincomplexes.org/

Genes (12):
- GLE1 (GLE1 RNA export mediator)
- UBE2I (ubiquitin conjugating enzyme E2 I)
- NUP43 (nucleoporin 43)
- NUP205 (nucleoporin 205)
- NUP37 (nucleoporin 37)
- NUP153 (nucleoporin 153)
- TMEM214 (transmembrane protein 214)
- NUP210 (nucleoporin 210)
- SUMO1 (small ubiquitin like modifier 1)
- NUP107 (nucleoporin 107)
- NUP35 (nucleoporin 35)
- NUP160 (nucleoporin 160)
